# hypertensive crisis

Organism: Homo sapiens
Source: Harmonizome dataset HPO Gene-Disease Associations
Set type: phenotype
Association: gene-phenotype associations by mapping disease genes to disease phenotypes
Measurement: association by data aggregation

Genes (16):
ARVCF, MLX, GP1BB, HLA-B, CAV1, IL12B, UFD1, TBX1, CCN2, HIRA, CCR6, IRF5, VHL, HLA-DRB1, HMBS, COMT

Link: http://compbio.charite.de/hpoweb/showterm?id=HP:0100735
